Abnormal Rostral-Caudal Patterning Of The Somites MP:0008530
Mus musculus, Enrichr library MGI Mammalian Phenotype Level 4 2024

Set type: genes associated with a phenotype
Resource: http://www.informatics.jax.org/

Genes (9):
- Dll3 (delta like canonical Notch ligand 3)
- Efnb2 (ephrin B2)
- Fn1 (fibronectin 1)
- Lfng (LFNG O-fucosylpeptide 3-beta-N-acetylglucosaminyltransferase)
- Mesp2 (mesoderm posterior 2)
- Nog (noggin)
- Psen1 (presenilin 1)
- Qki (quaking, KH domain containing RNA binding)
- Ripply2 (ripply transcriptional repressor 2)
